# recurrent mycobacterium avium complex infections

Organism: Homo sapiens
Source: Harmonizome dataset GWASdb SNP-Phenotype Associations
Set type: phenotype
Association: gene-phenotype associations by manual GWAS curation
Measurement: genetic association by data aggregation from genome-wide association and other genetic association studies

Increased susceptibility to mycobacterial avium complex infections, as manifested by recurrent episodes of mycobacterial infection. (Human Phenotype Ontology, HP_0011275)

Genes (72):
SLC14A2, DYNC2H1, C2CD2, IL2RB, STXBP5, CDH13, DCUN1D5, PARD3B, DSCAM, ZFPM2, NAA60, DUSP14, ZNF229, VWA8, MYO1D, CHN1, AHCYL2, SPON1, FHIT, CD226, GFOD1, AKNAD1, ACBD6, DNAH11, ST6GALNAC3,
BCL2L11, PTPRD, XYLT1, NCKAP5, UBXN11, ANO2, SAMD4A, UBASH3B, KCNAB1, GABRB1, PLS1, RBL2, SGIP1, COL12A1, SDK1, AKR1C3, ARAP2, NACC2, UBA6, ERBB4, KLF12, NPAS3, LEKR1, CSMD1, REPS2,
VSTM2A, SGMS1, SOX6, TMEM51, ZNF318, C17orf78, IGSF21, MAGI1, LRP1B, GEMIN7, SCD5, MRRF, SLIT3, GALNT13, DNAH8, BMAL1, CCDC148, LHFPL6, LRP2, RANBP3L, ERP44, RBFOX1

Link: http://jjwanglab.org/gwasdb/gwasdb2/gwasdb2/go_trait/HP:0011275
